Organism: Caenorhabditis elegans
Source: WormBase anatomy annotations

Genes expressed here (1):
- lin-29 (C2H2-type domain-containing protein;Zinc finger transcription factor lin-29): WBPaper00003403

Structure: B.alaa
post-embryonic cell of pedigree B.alaa
Identifier: WBbt:0007046
Parent terms: is a post-embryonic cell
